FINGOLIMOD HYDROCHLORIDE
Homo sapiens, DGIdb

Targets (5):
- S1PR1 (sphingosine-1-phosphate receptor 1): agonist; ChEMBL
- S1PR2 (sphingosine-1-phosphate receptor 2): agonist; ChEMBL
- S1PR3 (sphingosine-1-phosphate receptor 3): agonist; ChEMBL
- S1PR4 (sphingosine-1-phosphate receptor 4): agonist; ChEMBL
- S1PR5 (sphingosine-1-phosphate receptor 5): agonist; ChEMBL
